Organism: Homo sapiens
Source: DSigDB
Evidence: approved drug, PubChem bioassay activity

Targets (9):
- ABCB1 (ATP binding cassette subfamily B member 1)
- ALDH1A1 (aldehyde dehydrogenase 1 family member A1): Potency 0.7943 uM
- CYP3A4 (cytochrome P450 family 3 subfamily A member 4): Potency 12.5893 uM
- FPR1 (formyl peptide receptor 1): IC50_MICROM 14.4 uM
- HPGD (15-hydroxyprostaglandin dehydrogenase): Potency 10.0 uM; Potency 12.5893 uM; Potency 22.3872 uM
- ITGA4 (integrin subunit alpha 4)
- PRMT1 (protein arginine methyltransferase 1)
- SLC22A12 (solute carrier family 22 member 12)
- VDR (vitamin D receptor): Potency 28.1838 uM

Compound: sulfinpyrazone
